regulation of chromatin organization (GO:1902275)
Drosophila melanogaster, FlyEnrichr library GO Biological Process 2018

Set type: genes annotated to a Gene Ontology biological process

Genes (20):
- atms (antimeros)
- blanks (blanks)
- CG12674 (uncharacterized protein)
- CG8036 (uncharacterized protein)
- crol (crooked legs)
- dre4 (dre4)
- Hira (hira)
- jim (jim)
- l(3)neo38 (lethal (3) neo38)
- mamo (maternal gene required for meiosis)
- mod(mdg4) (modifier of mdg4)
- mu2 (mutator 2)
- Parg (Poly(ADP-ribose) glycohydrolase)
- Prp3 (Precursor RNA processing 3)
- psq (pipsqueak)
- Pur-alpha (Purine-rich binding protein-alpha)
- Samuel (SAM-motif ubiquitously expressed punctatedly localized protein)
- Ssrp (Structure specific recognition protein)
- Usp47 (Ubiquitin specific protease 47)
- vig2 (vig2)
